Triosephosphate Isomerase Deficiency
Rattus norvegicus, PathWhiz, Enrichment Map gene sets

Identifier: PW121883
Note: members projected from human orthologs

Genes (15):
Gpi, Gapdhs, Tpi1l2, Galm, Slc2a13, Mpc1, Aldob, Bpgm, G6pc3, Eno1, Cad, Pck2, Fbp2, Mdh2, Pank4
